Compounds and their targets, Probes & Drugs
Organism: Homo sapiens
Each line gives the genes, then the name.

RTT109 (biochemical pActivity 5.3) -> PD148089
RTT109 (biochemical pActivity 5.3) -> PD148194
RTT109 (biochemical pActivity 5.31) -> PD148253
RTT109 (biochemical pActivity 5.33) -> PD148230
RTT109 (biochemical pActivity 5.34) -> PD148101
RTT109 (biochemical pActivity 5.34) -> PD148232
RTT109 (biochemical pActivity 5.37) -> PD148099
RTT109 (biochemical pActivity 5.37) -> PD148228
RTT109 (biochemical pActivity 5.38) -> PD118226
RTT109 (biochemical pActivity 5.38) -> PD148370
RTT109 (biochemical pActivity 5.4) -> PD148219
RTT109 (biochemical pActivity 5.4); IDO1 (biochemical pActivity 4.84) -> PD148238
RTT109 (biochemical pActivity 5.41); EP300 (biochemical pActivity 5.66); GCN5 (biochemical pActivity 5.34) -> PD148244
RTT109 (biochemical pActivity 5.42) -> PD148088
RTT109 (biochemical pActivity 5.44) -> PD148095
RTT109 (biochemical pActivity 5.46) -> PD148227
RTT109 (biochemical pActivity 5.48) -> PD148369
RTT109 (biochemical pActivity 5.48) -> PD156314
RTT109 (biochemical pActivity 5.52) -> PD148241
RTT109 (biochemical pActivity 5.54) -> PD148229
RTT109 (biochemical pActivity 5.54) -> PD148239
RTT109 (biochemical pActivity 5.54); HKDC1 (biochemical pActivity 5.01) -> PD148097
RTT109 (biochemical pActivity 5.6); EP300 (biochemical pActivity 5.75); GCN5 (biochemical pActivity 5.92) -> PD148103
RTT109 (biochemical pActivity 5.64); GCN5 (biochemical pActivity 5.8); EP300 (biochemical pActivity 5.96) -> PD148240
RTT109 (biochemical pActivity 5.69) -> PD148233
RTT109 (biochemical pActivity 5.77) -> PD148242
RTT109 (biochemical pActivity 6.14) -> PD148243
RTXA (inhibitor; covalent) -> PD193948
RUNX1 (biochemical pActivity 5.48) -> CBFβ Inhibitor
RUNX1 (biochemical pActivity 5.5); CBFB (biochemical pActivity 6.0) -> AI-10-47
RUVBL1 (biochemical pActivity 4.89); LTB4R2 (biochemical pActivity 5.44) -> PRANLUKAST
RUVBL1 (cellular pActivity 5.11) -> RUVBL1/2 ATPase-IN-1
RXFP1 (agonist; biochemical pActivity 9.5) -> A(4-24)(F23A)H2
RXFP1 (biochemical pActivity 4.4) -> WAY-335915
RXFP1 (biochemical pActivity 4.4) -> WAY-629682
RXFP1 (biochemical pActivity 4.4) -> SR-4995
RXFP1 (biochemical pActivity 4.4) -> PD227817
RXFP1 (biochemical pActivity 4.4) -> PD228860
RXFP1 (biochemical pActivity 4.4) -> PD230642
RXFP1 (biochemical pActivity 4.4) -> PD230955
